Gene set: Severe diarrhea
Species: Homo sapiens
Database: Enrichr library DisGeNET
Set type: genes associated with a disease
Resource: https://www.disgenet.org

Genes (20):
- MTHFR (methylenetetrahydrofolate reductase)
- AIM2 (absent in melanoma 2)
- FAP (fibroblast activation protein alpha)
- KIAA1217 (KIAA1217)
- FHL5 (four and a half LIM domains 5)
- SLC17A5 (solute carrier family 17 member 5)
- ERCC1 (ERCC excision repair 1, endonuclease non-catalytic subunit)
- VDR (vitamin D receptor)
- SLC6A4 (solute carrier family 6 member 4)
- UGT1A9 (UDP glucuronosyltransferase family 1 member A9)
- CFH (complement factor H)
- ABCG2 (ATP binding cassette subfamily G member 2 (JR blood group))
- CYP3A4 (cytochrome P450 family 3 subfamily A member 4)
- TTR (transthyretin)
- ABCC2 (ATP binding cassette subfamily C member 2)
- PC (pyruvate carboxylase)
- SLC5A1 (solute carrier family 5 member 1)
- UGT1A1 (UDP glucuronosyltransferase family 1 member A1)
- STX2 (syntaxin 2)
- CHGA (chromogranin A)
